isovaleric acidemia
Homo sapiens, Rat Genome Database disease ontology annotations

An organic acidemia that disrupts or prevents normal metabolism of the branched-chain amino acid leucine.

Identifier: DOID:14753
Synonyms: isovaleric acid CoA dehydrogenase deficiency; isovaleric acidemia, type I; Isovaleric Acidemia, Type II; Isovaleric Acidemia, Type III; isovaleric aciduria; Isovaleryl CoA carboxylase deficiency
Parent terms: is a organic acidemia; is a amino acid metabolic disorder
Evidence codes: EXP inferred from experiment; IAGP association of genotype and phenotype

Genes annotated directly (1):
- IVD (isovaleryl-CoA dehydrogenase): EXP from CTD; IAGP from ClinVar; IAGP from OMIM; 22 more
